P05911 Angiotensin II stimulated signaling through G proteins and beta arrestin
Homo sapiens, miEAA, miRWalk Pathways mature

microRNAs (2):
- hsa-miR-26b-5p
- hsa-miR-186-5p
